# spondylolysis

Organism: Drosophila melanogaster
Source: Alliance of Genome Resources disease annotations
Evidence codes: IEA electronic annotation

A bone structure disease that involves a defect located in lumbar vertebral column.

Associated genes (1):
- Prestin (prestin): implicated via orthology, IEA based on SLC26A2 (Hsa)

Identifier: DOID:2300
Synonyms: Spondylolyses
Parent terms: is a bone structure disease; is a spondylosis
